Term: juvenile myoclonic epilepsy
Species: Homo sapiens
Database: DISEASES (Jensen lab), knowledge channel; confidence from 1 to 5
Description: A adolescence-adult electroclinical syndrome that is characterized by brief, involuntary twitching of a muscle or a group of muscles (myoclonus) early in the morning with onset between 12 and 18 years.
Identifier: DOID:4890
Synonyms: Adolescent Myoclonic Epilepsies; Adolescent Myoclonic Epilepsy; EJM; impulsive petit mal; Impulsive Petit Mal Epilepsy; Janz Impulsive Petit Mal
Parent terms: is a adolescence-adult electroclinical syndrome; is a Myoclonic Epilepsies

Genes annotated directly: confidence 5, MedlinePlus (5):
CACNB4 CLCN2 EFHC1 GABRA1 GABRD
